EPO receptor signaling
Homo sapiens, Harmonizome dataset WikiPathways Pathways 2024

Link: https://www.wikipathways.org/pathways/WP581.html
Set type: pathway
Association: protein-pathway associations from curated pathways
Measurement: association by literature curation

Genes (26):
AKT1, CISH, EPO, EPOR, GRB2, IRS1, IRS2, JAK2, MAP2K1, MAP2K2, MAPK1, MAPK3, PDK1, PIK3CG, PTPRC, PTPRU, RAF1, RASA1, SHC1, SOCS1, SOS1, SRC, STAT1, STAT3, STAT5A,
STAT5B
